# Ciliary assembly

Organism: Homo sapiens
Source: Harmonizome dataset CM4AI U2OS Cell Map Protein Localization Assemblies
Set type: biological term
Association: protein-biological term associations from integrated AP-MS interactions and IF imaging
Measurement: association by data aggregation

Genes (8):
IFT25, IFT38, KIF2C, ARL13B, SLC43A3, IFT70A, PRAME, IFT81
